Organism: Homo sapiens
Source: Harmonizome dataset TISSUES Text-mining Tissue Protein Expression Evidence Scores
Set type: tissue
Association: protein-tissue associations from automated text-mining of biomedical literature
Measurement: association by text-mining

Genes (593):
ESR1, PGR, PTEN, AKT1, GPER1, CDC42SE2, PAEP, GNRH2, ESR2, RAB6C, RB1, THEMIS2, MTOR, TP53, CCND1, IGF1, COPZ2, CGRRF1, DAP, CASP3, TNS1, CCNG1, HDAC9, BAX, CDKN1A,
PCNA, ERBB2, GNRH1, MMP2, GLO1, FGF2, IGFBP3, KLF9, BCL2, ANXA5, XIAP, CRELD1, PTGS2, CDH1, ABCB1, TERT, MAPK3, EGFR, TNFSF10, ARHGAP19, IGF1R, AKT2, RPS6KA6, CASP8, TUBB4B,
MCRIP2, PPME1, SULT1E1, TYMP, HINT2, PELP1, SLC22A17, NFE2L1, LNPEP, ERAP1, MSH2, AKT3, SLC39A10, EMP2, EIF4EBP1, FOXO1, AHR, MLH1, STAT3, CHFR, TGFB3, CDK4, BIRC5, HSD17B1, MAP1LC3A,
MMP9, AGR3, C3, FAM171A1, RLIG1, TOR4A, RHEX, MTDH, LYAR, CTSD, DNMT3B, FN1, MACROD1, HERC5, PARP1, TOX4, STOML2, OTUB1, FGFR2, MUC1, PLEKHF1, DNTT, HIF1AN, CDK2, SKP2,
DNMT1, TP53AIP1, NME1-NME2, H1-4, TGFB1, RCAN1, ARTN, JUN, ALPG, ALPL, PTGER1, ALPP, HSD17B2, CDKN2A, HIF1A, SPHK2, STS, SLC2A14, EIF2AK3, SLC7A8, COL4A6, ESRRA, WNT7A, BRD7, HPN,
FOS, PLXNA3, DUSP6, NME2, LEPR, SRC, CDC25C, EGLN1, CASP9, FZD5, ECHS1, IL11, BMI1, FRAS1, KCNH6, HOXA10, MIR145, PSMD10, HSD17B1P1, MYL9, SART1, KLF11, HHAT, HRAS, ANXA4,
SLC2A6, SRSF5, LEP, WEE1, SERPINA3, MET, KRAS, CCNB1, CYP1B1, CCNE1, PDCD10, G0S2, SRSF3, SLC25A27, IGFBP5, SEMA3B, MAP2K6, SPRY4, CDK8, CYP1A1, MCM4, ZEB2, IGFBP6, FOXA1, HMGA1,
NRAS, TNFAIP2, EIF2AK2, PPARG, OLFM4, SLPI, INS, PSPH, MT1E, RXRB, PLAU, PAK4, ANTXR2, ADM, PTGER3, PMS2, ETS1, SERPINF1, CCN1, GBP1, CD44, RPS6KB1, FAXDC2, PPL, RAB10,
NCOA3, MIER1, FZD10, CDKN1B, TYK2, RAD51, KSR1, VEGFA, SLC2A1, CDH2, LCN2, TNF, PIAS3, MMP26, PPIA, KDM6A, HES1, MYBL1, HOXB13, PGF, NCOA2, RPRD1B, SNX7, CD55, PROKR1,
MIR186, RALA, PROK1, HTRA4, GPR101, HOXD11, HOXA11, SCGB1A1, CEACAM1, ATP5PD, TSC2, IGFBP1, OAS2, HSPA9, NCOA1, SQSTM1, ARSH, EMX2, ENPP2, HEATR6, BBC3, THBS1, MAP2K3, RPL29, THRSP,
EPHA1, ATP5MC2, MIR96, SPHK1, BHLHE41, CCT6A, ITGB4, MIR183, GRN, CHMP1A, DFFA, GHSR, TCEAL7, DIP2B, OLFM1, ETV5, DDX3X, EDN1, RAB6A, HOXC10, AHSA1, HDAC6, ZEB1, MIR98, EPHA2,
ESRRG, RPL22, SLC24A3, HOXC11, ITGB3, TAPBP, BAD, ADAMTS3, KCNA5, ACTG1, WDR20, MYOCD, EFNA1, BCKDHB, PBX3, SRSF1, HSP90B1, GCC1, ERVFRD-1, SP1, THOP1, EDNRA, AREG, HGF, EBAG9,
PBX2, ADAMTS2, GAB1, SSTR5, PIK3CA, STRA6, KRT13, IFNB1, LIFR, DHRS2, CENPF, RPL12, MEIS2, HOXB2, ZNF347, PLXNB1, OXA1L, KLF15, SP3, BIRC3, CSF1, PAK1, COMT, PIK3CB, SEC16A,
SRF, CDC42SE1, GRB2, PTGES2, SST, HDAC3, ACTB, MMP1, HOXD10, TRIM25, NUPR1, MIR22, ADIPOR2, STAT1, NRIP1, OR2AG1, BUB1, ITGA1, ADIPOR1, CD82, CCNA2, MSH3, CDK6, IRS2, FOXP2,
MFGE8, KLK4, STK11, ZHX2, IGFBP2, NR1I2, COL16A1, KRT18, RRAS2, HNRNPF, ERV3-1, JUP, DNMT3A, HPSE, PCCA, P4HB, MSN, WAS, STOM, MAPK14, NR3C1, NGFR, TAF2, RPS6KC1, GPR18,
HSD3B2, MB, MIR100, CLDN3, FUT7, HNRNPK, IL6ST, INSR, SIN3A, SLC25A16, C19orf48P, MTA1, PLG, ESRRB, EPM2AIP1, TNFRSF10B, CLDN4, FUT4, SCGB1D1, SPAST, PRL, KCNN4, SGK1, UGT2B17, MYBL2,
TAF1L, FOXP1, TP53INP1, ARHGAP35, COL2A1, IFI27, IL1R2, DKK1, TLR5, TRPM6, NPY5R, AXL, COL4A5, KDM1A, HSD11B1, LTF, PPP1R15A, EIF5A, BCL10, SNORA29, SPP1, SFRP4, GPBAR1, FASN, TMPRSS11D,
BSG, CTNNBIP1, CD46, IRS1, SERPINB2, MYF5, MX1, ENG, MSMB, BIRC2, ENO1, DCK, BBS2, IGHV3-30, ESCO2, RDX, CD59, FBXW8, IFIT1, TAF1, EGR2, JPH4, WNT10B, AK6, TRPM7,
SLC3A2, TES, ITGB1, MECP2, YWHAZ, S1PR2, MAVS, ACBD3, HDAC2, SLC22A16, MAPKAPK3, MSH6, TRPC4, RHAG, ST6GALNAC2, CD9, MAPK9, MCOLN1, CASP7, NOP56, TXNL1, MSLN, BCL2L11, MUC21, COTL1,
RPSA, CAV2, NPY, TWIST1, BST2, PSEN2, CCND2, ABCC2, PLIN2, CREG1, CEBPB, TLR3, EZR, LGALS3, SOX4, HOXB4, DICER1, PHKA2, ISG20, TIMP2, CD151, TRPC1, TKTL1, OSGEP, DNER,
KLF5, SDC1, TBK1, ID1, SHKBP1, ARRB2, MAP2K4, DAB2IP, MYH11, HTRA1, BCAR3, EZH2, ERVW-1, BRCA1, S100A6, PROM1, HBEGF, MIR203A, B4GALT6, HMBS, RBL2, ATF4, TRPC3, AKTIP, ID3,
PTGS1, ARRB1, CLIC4, AMIGO2, PIN1, MMP7, DKK4, TYRO3, BCO1, BRD4, PLXNA1, CBR1, ABCC1, CCNE2, PLD1, MYO10, TPM1, TFAP2C, L1CAM, CDK7, SMAD3, TAT, SHBG, KPNA2, CDH6,
ZMYND10, SELL, TRPC6, VPS11, CHEK1, RAB25, GNRHR, LOX, DDX21, PTAFR, MAP4, FSTL1, HECA, ITGAX, TRAF3, PPARGC1A, SSTR4, CDC25A, STC2, RASD1, ADAMTS1, FGF4, ARNT, SPINT1, PDGFD,
AKR1C3, SULT1A1, RBX1, NID2, TBP, PKN1, CUL1, CIB1, LGMN, F11R, SERPINE1, AGPAT2, NTRK2, HPR, HMGA2, PTPRN2, FOXC1, NGF

Set: uterine cancer cell
